resistance to chemicals: decreased (H55 therapeutic)
Candida albicans SC5314, Candida Genome Database phenotype annotations

Parent terms: is a resistance to chemicals: decreased

Genes whose perturbation gives this phenotype (1):
- ERG6 (sterol 24-C-methyltransferase): reduction of function, heterozygous diploid, classical genetics PMID:37160123
